GO term: saccharopine dehydrogenase (NADP+, L-glutamate-forming) activity
Species: Saccharomyces cerevisiae S288C
Database: Gene Ontology annotations
Description: Catalysis of the reaction: L-saccharopine + H2O + NADP+ = L-allysine + L-glutamate + H+ + NADPH.
Identifier: GO:0004755
Parent terms: is a saccharopine dehydrogenase activity
Aspect: molecular function
Evidence codes: IDA direct assay; IEA electronic annotation; RCA reviewed computational analysis

Genes annotated directly (1):
- LYS9 (saccharopine dehydrogenase (NADP+, L-glutamate-forming)): enables, IDA PMID:18416559; IEA; RCA (part of L-lysine biosynthetic process; occurs in cytosol; has input hydron; has input L-glutamate(1-); has input NADPH(4-))
